# positive regulation of urothelial cell proliferation

Organism: Canis lupus familiaris
Source: Gene Ontology annotations
Aspect: biological process
Evidence codes: IEA electronic annotation

Any process that activates or increases the rate or extent of urothelial cell proliferation.

Genes annotated directly (1):
- FGF10 (fibroblast growth factor 10): involved in, IEA

Identifier: GO:0050677
Synonyms: up regulation of urothelial cell proliferation; up-regulation of urothelial cell proliferation; upregulation of urothelial cell proliferation
Parent terms: is a regulation of urothelial cell proliferation; is a positive regulation of epithelial cell proliferation
Regulates: positively regulates urothelial cell proliferation
